Organism: Homo sapiens
Source: Enrichr library BioPlex 2017
Set type: proteins that physically interact with the named protein or belong to its complex
Resource: http://bioplex.hms.harvard.edu/

Genes (22):
- CD44 (CD44 molecule (IN blood group))
- DHX8 (DEAH-box helicase 8)
- DVL3 (dishevelled segment polarity protein 3)
- ELAVL2 (ELAV like RNA binding protein 2)
- KIAA1143 (KIAA1143)
- NKAPD1 (NKAP domain containing 1)
- PLRG1 (pleiotropic regulator 1)
- PNN (pinin, desmosome associated protein)
- PPIE (peptidylprolyl isomerase E)
- PRPF19 (pre-mRNA processing factor 19)
- RALYL (RALY RNA binding protein like)
- SNRPA1 (small nuclear ribonucleoprotein polypeptide A')
- SNRPE (small nuclear ribonucleoprotein polypeptide E)
- SNRPF (small nuclear ribonucleoprotein polypeptide F)
- SNRPG (small nuclear ribonucleoprotein polypeptide G)
- SNRPN (small nuclear ribonucleoprotein polypeptide N)
- SYF2 (SYF2 pre-mRNA splicing factor)
- TSSC4 (tumor suppressing subtransferable candidate 4)
- USB1 (U6 snRNA biogenesis phosphodiesterase 1)
- WDR83 (WD repeat domain 83)
- YJU2 (YJU2 splicing factor homolog)
- ZC3H18 (zinc finger CCCH-type containing 18)

Set: XAB2
